response to laminar fluid shear stress (GO:0034616)
Mus musculus, miEAA, GO Annotations indirect mature

microRNAs (11):
mmu-miR-26a-5p, mmu-miR-33-5p, mmu-miR-340-5p, mmu-miR-758-3p, mmu-miR-301b-3p, mmu-miR-425-5p, mmu-miR-223-3p, mmu-miR-17-5p, mmu-miR-33-3p, mmu-miR-144-3p, mmu-miR-9-5p
